abnormal metanephric mesenchyme morphology
Mus musculus, Mouse Genome Informatics, Mammalian Phenotype annotations of single-gene genotypes

any structural anomaly of the embryonic connective tissue made up of loosely aggregated mesenchymal cells, supported by interlaminar jelly, that gives rise to the developing metanephros; interactions between the ureteric bud and the metanephric mesenchyme leads to the initiation of outgrowth and repetitive branching of the UB that ultimately generates the definitive renal collecting system and induces formation of renal vesicles from the mesenchyme tissue

Identifier: MP:0010984
Synonyms: abnormal metanephric blastema morphology; abnormal metanephric mesoderm morphology; abnormal nephric mesenchyme morphology
Parent terms: is a abnormal kidney mesenchyme morphology
Child terms with annotated genes: increased metanephric mesenchyme apoptosis (14); absent metanephric mesenchyme (3)

Genes whose perturbation gives this phenotype (19):
- Foxd1 (forkhead box D1): Foxd1<tm1Lai>/Foxd1<tm1Lai> PMID:8666231
- Wnt4 (WNT family member 4): Wnt4<tm1Amc>/Wnt4<tm1Amc> PMID:7990960
- Bmp4 (bone morphogenetic protein 4): Bmp4<tm2Blh>/Bmp4<+> PMID:12631064
- Bcl2 (B cell leukemia/lymphoma 2): Bcl2<tm1Sjk>/Bcl2<tm1Sjk> PMID:7840250
- Emx2 (empty spiracles homeobox 2): Emx2<tm1Sia>/Emx2<tm1Sia> PMID:9165114
- Fras1 (Fraser extracellular matrix complex subunit 1): Fras1<bl>/Fras1<bl> PMID:12766769
- Ret (ret proto-oncogene): Ret<tm1Cos>/Ret<tm1Cos> PMID:8674430
- Amer1 (APC membrane recruitment 1): Amer1<tm1.2Nbar>/Y PMID:21571217
- Cdh4 (cadherin 4): Cdh4<tm1Semb>/Cdh4<tm1Semb> PMID:11839813
- Osr1 (odd-skipped related transcription factor 1): Osr1<tm1Jian>/Osr1<tm1Jian> PMID:16223478; Osr1<tm1Jian>/Osr1<tm1Jian> PMID:16790474
- Gdnf (glial cell line derived neurotrophic factor): Gdnf<tm1Rosl>/Gdnf<tm1Rosl> PMID:8657308
- Trps1 (transcriptional repressor GATA binding 1): Trps1<tm1Ymur>/Trps1<tm1Ymur> PMID:19820125
- Pax2 (paired box 2): Pax2<tm1Pgr>/Pax2<tm1Pgr> PMID:8575306; Pax2<1Neu>/Pax2<1Neu> PMID:8943028
- Dlg1 (discs large MAGUK scaffold protein 1): Dlg1<tm1Taki>/Dlg1<tm1Taki> PMID:17435047
- Fgfrl1 (fibroblast growth factor receptor-like 1): Fgfrl1<tm1True>/Fgfrl1<tm1True> PMID:19715689
- Lgr4 (leucine-rich repeat-containing G protein-coupled receptor 4): Lgr4<tm1.2Knis>/Lgr4<tm1.2Knis> PMID:22738954
- Sall1 (spalt like transcription factor 1): Sall1<tm1Ryn>/Sall1<tm1Ryn> PMID:11688560; Sall1<tm2Ryn>/Sall1<tm2Ryn> PMID:11688560
- Pbx1 (pre B cell leukemia homeobox 1): Pbx1<tm1Mlc>/Pbx1<tm1Mlc> PMID:12591246
- Grem1 (gremlin 1, DAN family BMP antagonist): Grem1<tm1Azun>/Grem1<tm1Azun> PMID:15201225; Grem1<ld>/Grem1<ld> PMID:7517224

Further genes annotated to more specific terms (6):
- Ilk (integrin linked kinase)
- Lrp4 (low density lipoprotein receptor-related protein 4)
- Bmp7 (bone morphogenetic protein 7)
- Eya1 (EYA transcriptional coactivator and phosphatase 1)
- Ctnnbip1 (catenin beta interacting protein 1)
- Wt1 (WT1 transcription factor)
